Gene set: GOBP_MACROMOLECULE_DEPALMITOYLATION
Species: Mus musculus
Database: MSigDB 2026.2.Mm, GO biological process
Description: macromolecule depalmitoylation
Exact source: GO:0098734

Members (7):
- Abhd17b (abhydrolase domain containing 17B)
- Abhd10 (abhydrolase domain containing 10)
- Ppt1 (palmitoyl-protein thioesterase 1)
- Lyplal1 (lysophospholipase-like 1)
- Abhd17c (abhydrolase domain containing 17C)
- Lypla1 (lysophospholipase 1)
- Abhd17a (abhydrolase domain containing 17A)
